GO term: regulation of calcium-dependent activation of synaptic vesicle fusion
Species: Homo sapiens
Database: Gene Ontology annotations
Description: Any process that modulates the frequency, rate or extent of calcium-dependent activation of synaptic vesicle fusion.
Identifier: GO:0150037
Parent terms: is a regulation of synaptic vesicle fusion to presynaptic active zone membrane
Regulates: regulates calcium-dependent activation of synaptic vesicle fusion
Aspect: biological process
Evidence codes: IBA biological aspect of ancestor; IEA electronic annotation

Genes annotated directly (3):
- PRRT2 (proline rich transmembrane protein 2): involved in, IEA
- RIMBP2 (RIMS binding protein 2): involved in, IBA
- SYT1 (synaptotagmin 1): involved in, IEA
